Sideroblastic anemia acquired
Homo sapiens, Enrichr library Rare Diseases GeneRIF ARCHS4 Predictions

Set type: genes associated with a disease
Resource: https://www.ncbi.nlm.nih.gov/gene/about-generif

Genes (200):
ABCB10, AC013264.1, ADGRE1, ADIPOR1, AFF1, AHSP, AKAP13, ANK1, ANKRD44, AOAH, ARHGAP25, ARHGEF6, ASCC2, ATM, ATP11B, BACH1, BAG1, BAZ1A, BCL2L1, BIRC6, BLVRB, BMP2K, BTK, BTN3A1, C11orf21,
CAT, CR1, CYLD, DCAF12, DDI2, DDX60L, DMTN, DOCK11, DOCK2, DOCK8, EHBP1L1, EIF2AK1, EIF4B, ELF1, EMB, EPB41, EPB42, ERMAP, FAM117A, FBXO7, FECH, FGFR1OP2, FGL2, FKBP8, FOXO4,
FRAT2, FYB1, GCA, GMPR, GPBP1L1, GRK6, GSPT1, GVINP1, GYPA, GYPC, HBB, HBD, HBM, HBQ1, HCLS1, HEMGN, HERC1, HHEX, HIPK3, HMBS, HPS1, IFIT1B, IKZF1, IL6R, IQGAP2,
IRAK3, JAML, KAT2B, KDM7A, KEL, KHNYN, KLF1, KLF13, LBR, LNPEP, LPIN2, LRBA, LRRK2, LYL1, LYN, LYST, MAP3K1, MAP3K5, MAPK14, MARCHF8, MBNL1, MBNL3, MBOAT1, MCL1, MED13L,
MIMS2, MKRN1, MNDA, MORC3, MPP1, NATD1, NCKAP1L, NCOA4, NFE2, NIBAN1, NIN, NLRC5, NUDT4, NUDT4B, NUDT4P2, NUP153, OGT, OR2W3, OSBP2, PARP14, PCGF5, PHB2, PHOSPHO1, PIK3CG, PIM1,
PLCB2, PLCG2, PPM1A, PPP2R5A, PPP4R3A, PTPRC, R3HDM4, RANBP10, RBL2, RBM38, RESF1, RILP, RIOK3, RIPOR2, RIPOR3, RMND5A, RNF10, RNF123, RNF149, RNF169, RNF213, RP11-488L18.4, SAMD9, SIAH2, SLC12A6,
SLC25A37, SLC25A39, SLFN14, SMCHD1, SMG1, SNCA, SORL1, SP1, SP3, SPG11, SPOPL, SPTA1, SPTB, SSH2, STAT5B, STK11, STK4, STRADB, SYK, TAL1, TBCEL, TCP11L2, TENT5C, TEP1, TESC,
TFRC, TLCD4, TLR1, TLR6, TLR8, TMEM14EP, TRANK1, TRAPPC10, TRIM10, TRIM58, TSPO2, UBR2, UNC13D, USP12, USP15, USP24, USP32, UTRN, VPS13C, WDR26, WIPF1, XK, XPO7, YBX3, YOD1
